mitochondrion-endoplasmic reticulum membrane tether activity
Drosophila melanogaster, Gene Ontology annotations

The binding activity of a molecule that brings together a mitochondrial outer membrane and an ER membrane either via membrane lipid binding or by interacting with a mitochondrial outer membrane protein, to establish or maintain the localization of the mitochondrion.

Identifier: GO:0140474
Synonyms: endoplasmic reticulum-mitochondrion membrane adaptor activity; endoplasmic reticulum-mitochondrion membrane tether activity; ER-mitochondrion membrane adaptor activity; ER-mitochondrion membrane tether activity; mitochondrion-endoplasmic reticulum membrane adaptor activity; mitochondrion-ER membrane adaptor activity
Parent terms: is a endoplasmic reticulum-organelle membrane tether activity
Aspect: molecular function
Evidence codes: IEA electronic annotation; IMP mutant phenotype

Genes annotated directly (1):
- Pdzd8 (PDZ domain containing 8): enables, IMP PMID:35831024; IEA
